GO Biological Process Annotations 2025
Organism: Homo sapiens
Source: Harmonizome
curated annotations of genes with biological processes

## guanine transport
Genes: SLC29A1, SLC29A2, SLC29A3

## mesenchymal cell development
The process aimed at the progression of a mesenchymal cell over time, from initial commitment of the cell to its specific fate, to the fully functional differentiated cell. (Gene Ontology, GO_0014031)
Genes: FOXC1, HEY2, HEYL, NOTCH1, TBX20

## positive regulation of endodeoxyribonuclease activity
Genes: AKT1, PRKCD, RPS3

## lithium ion transport
Genes: SLC9B2

## positive regulation of cell fate specification
Any process that activates or enables a cell to adopt a specific fate. (Gene Ontology, GO_0042660)
Genes: FGF13, WNT3A

## regulation of fibronectin-dependent thymocyte migration
Any process that modulates the frequency, rate or extent of fibronectin-dependent thymocyte migration. (Gene Ontology, GO_2000413)
Genes: ADAM8

## serotonin-gated cation-selective signaling pathway
Genes: HTR3A, HTR3B, HTR3C, HTR3D, HTR3E

## heart field specification
The process that results in the delineation of a specific region of the lateral mesoderm into the area in which the heart will develop. (Gene Ontology, GO_0003128)
Genes: BMP4, FOXH1, ISL1, LRP2, MEF2C, MESP1

## peptidyl-cysteine modification
The modification of peptidyl-cysteine. (Gene Ontology, GO_0018198)
Genes: HHAT, NANOS2, PRDX3, RAB6A, S100A8

## sphingolipid translocation
Genes: ABCA2, ABCB1, ABCB4, ABCC1

## picolinic acid metabolic process
Genes: ACMSD

## trigeminal sensory nucleus development
The process whose specific outcome is the progression of the trigeminal sensory nucleus over time, from its formation to the mature structure. (Gene Ontology, GO_0021730)
Genes: NFIB

## hydroxyproline transport
The directed movement of hydroxyproline into, out of or within a cell, or between cells, by means of some agent such as a transporter or pore. (Gene Ontology, GO_0034589)
Genes: SLC1A4

## regulation of sister chromatid segregation
Any process that modulates the frequency, rate or extent of sister chromatid segregation. (Gene Ontology, GO_0033045)
Genes: CDC20, RMI2

## response to dsDNA
Genes: EPG5, RIOK3

## intracellular monoatomic anion homeostasis
Genes: SLC12A2, SLC12A5

## bile acid conjugation
The process in which bile acids are covalently linked to taurine or glycine. (Gene Ontology, GO_0002152)
Genes: BAAT

## N-terminal peptidyl-serine trimethylation
The trimethylation of the N-terminal serine of proteins to form the derivative N,N,N-trimethylserine. (Gene Ontology, GO_0035573)
Genes: NTMT1

## neuroblast proliferation
The expansion of a neuroblast population by cell division. A neuroblast is any cell that will divide and give rise to a neuron. (Gene Ontology, GO_0007405)
Genes: ARTN, EML1, PAFAH1B1, PLXNB2, RACGAP1, SHH

## positive regulation of deoxyribonuclease activity
Any process that activates or increases the frequency, rate or extent of deoxyribonuclease activity, the hydrolysis of ester linkages within deoxyribonucleic acid. (Gene Ontology, GO_0032077)
Genes: AKT1, PCNA, PRKCD, RPS3

## positive regulation of receptor clustering
Genes: CD81, MESD, TNFAIP6, ZDHHC2

## indolalkylamine biosynthetic process
The chemical reactions and pathways resulting in the formation of indolalkylamines, indole or indole derivatives containing a primary, secondary, or tertiary amine group. (Gene Ontology, GO_0046219)
Genes: AANAT, ASMT

## regulation of odontogenesis
Any process that modulates the frequency, rate or extent of the formation and development of a tooth or teeth. (Gene Ontology, GO_0042481)
Genes: BMP2, CD34, MSX1, SHH

## thymidine metabolic process
The chemical reactions and pathways involving thymidine, deoxyribosylthymine thymine 2-deoxyriboside, a deoxynucleoside very widely distributed but occurring almost entirely as phosphoric esters in deoxynucleotides and deoxyribonucleic acid, DNA. (Gene Ontology, GO_0046104)
Genes: DHFR2, DPYD, DTYMK, TK1

## peptidyl-histidine dephosphorylation
The removal of phosphoric residues from peptidyl-O-phospho-L-histidine to form peptidyl-histidine. (Gene Ontology, GO_0035971)
Genes: PHPT1

## peroxisomal transport
Transport of substances into, out of or within a peroxisome, a small, membrane-bounded organelle that uses dioxygen (O2) to oxidize organic molecules. (Gene Ontology, GO_0043574)
Genes: ABCD1

## CTP salvage
Any process which produces cytidine 5'-triphosphate (CTP) from derivatives of it, without de novo synthesis. (Gene Ontology, GO_0044211)
Genes: UCK1, UCK2

## 5-phosphoribose 1-diphosphate biosynthetic process
The chemical reactions and pathways resulting in the formation of 5-phosphoribose 1-diphosphate, also known as 5-phosphoribosyl-1-pyrophosphate. (Gene Ontology, GO_0006015)
Genes: PRPS1L1, PRPS2, PRPSAP1, PRPSAP2

## cholesterol biosynthetic process via 24,25-dihydrolanosterol
The chemical reactions and pathways resulting in the formation of cholesterol, cholest-5-en-3 beta-ol, via the intermediate 24,25-dihydrolanosterol. (Gene Ontology, GO_0033488)
Genes: CYP51A1

## positive regulation of monocyte extravasation
Any process that activates or increases the frequency, rate or extent of monocyte extravasation. (Gene Ontology, GO_2000439)
Genes: AGER, CCR2, CD47, JAM3

